Relations of Homo sapiens CD52 in MSigDB transcription factor motif sets, through Pathway Commons

CD52 has its expression controlled by AR; NR3C1; PGR.